# mitochondrial translation (GO:0032543)

Organism: Drosophila melanogaster
Source: FlyEnrichr library GO Biological Process 2018
Set type: genes annotated to a Gene Ontology biological process

Genes (93):
mRpL45 mEFTs mTerf3 mRpL30 mRpL11 mRpL43 mRpS17 mEFTu2 mRpL16 mRpL17 mRpS7 mRpS35 mRpS28 mRpL40 mRpS21 mRpL34 mRpS18A mRpL13 mRpL51 mRpS22 GatB mIF3 mRpL46 mRpL2 CG6094
mRpL38 mRpL4 mRpS23 mEFG1 mRpS18C mRpL19 mRpS33 mRpS25 mRpL47 mRpL48 CG4679 mRpL23 mRpL18 mRpS30 mRpL20 mRpS16 mRpS34 tko mRpL3 mRpS6 mRpL37 mRpS5 mRpL44 mRRF1 mRpL53
mRpL33 HisRS mRpL36 mRpL54 mRpS26 LeuRS-m mRpL32 CG15390 bonsai mRpS31 mRpL22 mRpL28 mRpL21 mRpS9 mRpL49 mRpL10 mRpS14 mRpL35 mRpS10 mRRF2 mRpS11 mRpL41 ArgRS-m mRpL42 mRpS2
IleRS-m mRpL27 mRpL14 mRpL15 mRpS24 mRF1 mRpL12 mRpS29 mRpL55 mRpL9 mEFTu1 mRpS18B mRpL50 mRpL24 mIF2 mRpL1 mRpL39 mRpL52
